# heart trabecula morphogenesis

Organism: Mus musculus
Source: miEAA, miRPathDB GO Biological process mature

microRNAs (12):
mmu-miR-135a-5p mmu-miR-135b-5p mmu-miR-211-5p mmu-miR-23a-3p mmu-miR-23b-3p mmu-miR-34c-5p mmu-miR-449a-5p mmu-miR-449b mmu-miR-449c-5p mmu-miR-511-5p mmu-miR-532-5p mmu-miR-582-5p
